# regulation of endocannabinoid signaling pathway

Organism: Mus musculus
Source: Gene Ontology annotations
Aspect: biological process
Evidence codes: IMP mutant phenotype

Any process that modulates the frequency, rate or extent of endocannabinoid signaling pathway.

Genes annotated directly (3):
- Abhd6 (abhydrolase domain containing 6): acts upstream of or within, IMP PMID:20657592
- Camk2a (calcium/calmodulin-dependent protein kinase II alpha): involved in, IMP PMID:23502535
- Mgll (monoglyceride lipase): involved in, IMP PMID:20729846

Identifier: GO:2000124
Synonyms: regulation of endocannabinoid signalling pathway
Parent terms: is a regulation of G protein-coupled receptor signaling pathway
Regulates: regulates endocannabinoid signaling pathway
